Gene set: PMC8190576-mmc2.xlsx-Signalling Pathways-PI3K AKT AKT1
Species: Homo sapiens
Database: Enrichr library Rummagene kinases
Study: PMC8190576
Set type: gene sets mined from supplementary tables of open-access papers
Resource: https://rummagene.com/

Genes (95):
ACACA, ACTR2, ACTR3, ADCY2, AKT1, AKT1S1, AP2M1, ARF1, ARHGDIA, ARPC3, ATF1, CAB39, CAB39L, CALR, CAMK4, CDK1, CDK2, CDK4, CDKN1A, CDKN1B, CFL1, CLTC, CSNK2B, DDIT3, DUSP3,
E2F1, ECSIT, EIF4E, GNA14, GNGT1, GRB2, GRK2, GSK3B, HRAS, HSP90B1, HSP90B2P, IRAK4, ITPR2, LCK, MAP2K3, MAP2K6, MAP3K7, MAPK1, MAPK10, MAPK8, MAPK9, MAPKAP1, MKNK1, MKNK2, MYD88,
NCK1, NFKBIB, NOD1, PAK4, PDK1, PFN1, PIK3R3, PIKFYVE, PIN1, PITX2, PLA2G12A, PLCB1, PLCG1, PPP1CA, PPP2R1B, PRKAA2, PRKAG1, PRKAR2A, PRKCB, PTEN, PTPN11, RAC1, RAF1, RALB, RIPK1,
RIT1, RPS6KA1, RPS6KA3, RPTOR, SFN, SLA, SLC2A1, SMAD2, STAT2, TBK1, THEM4, TIAM1, TRAF2, TRIB3, TSC2, UBE2D3, UBE2N, UBE2NL, VAV3, YWHAB
